Organism: Caenorhabditis elegans
Source: Alliance of Genome Resources curated wild-type expression

Genes expressed here (5):
- egl-18 (Putative transcription factor egl-18): (Nematoda Life Stage, in situ reporter) PMID:11532911
- elt-6 (Transcription factor elt-6): (Nematoda Life Stage, in situ reporter) PMID:11532911
- hlh-2 (Helix-loop-helix protein hlh-2): (Nematoda Life Stage, immunohistochemistry) PMID:9187144
- med-1 (GATA-type domain-containing protein): (Nematoda Life Stage, in situ reporter) PMID:11463373
- pha-4 (Defective pharyngeal development protein 4): (Nematoda Life Stage, in situ reporter) PMID:18587405

Structure: MSpaaap
embryonic cell
Identifier: WBbt:0006030
Parent terms: is a embryonic cell
